Organism: Homo sapiens
Source: Gene Ontology annotations
Aspect: biological process
Evidence codes: IBA biological aspect of ancestor

Genes annotated directly (1):
- PNP (purine nucleoside phosphorylase): involved in, IBA

GO term: guanosine catabolic process
The chemical reactions and pathways resulting in the breakdown of guanine, guanine riboside, a nucleoside with a wide species distribution.
Identifier: GO:0046115
Synonyms: guanosine breakdown; guanosine catabolism; guanosine degradation
Parent terms: is a guanosine metabolic process; is a guanosine-containing compound catabolic process
